# BCHE (butyrylcholinesterase) (part 1 of 2)

Organism: Homo sapiens
Source: GTRD 20.06
Method: at least one ChIP-seq meta-cluster of the factor in the promoter, -1000 to +100 bp from the transcription start site

Bound genes (3907):
DDI2, CCDC196, MRPL20-AS1, SHISA9, AHNAK, CLU, FAM167A, CHRNA4, CTIF, ENSG00000254428, POLR1C, NOL4L-AS1, MGAT1, COPE, AIFM3, ENSG00000259191, AL008718.2, IQCH, EMC6, AL021707.3, AC078846.1, GTF2E2, HCCS, ACOT8, CEP72,
DYRK1B, ZHX2, TNK2, F3, PWWP2A, ENSG00000233915, IRF8, FRMD6-AS1, LINC01260, CHST5, CATIP-AS1, ULK1, NUDC, ENSG00000279716, STX18, ENSG00000225806, EYA3, TMEM254, PAPSS1, CCL17, SERGEF, NUSAP1, ENSG00000230955, AC006538.1, ZNF541,
EML3, CAPN5, MIR200B, LMX1B, CRY1, ENSG00000266946, KCNT1, DPP9, NEMP1, SLC25A51P4, DMPK, PLPPR3, CELF5, GCAWKR, TEX30, SNORD115-28, ANP32B, ENSG00000250600, MTERF4, PDSS2, LRRK1, TRABD, DUX4L34, CFAP20DC, TTYH2,
JAG2, RPL17P46, SCX, TWNK, PSMC5, ENSG00000261608, SLC38A6, PRCD, ANKMY1, ENSG00000273734, FBXO9, WIZ, ENSG00000272721, CMTM7, FOXP4-AS1, TP53I11, ENSG00000280675, PER2, ASPSCR1, NTAQ1, ADK, CLCNKA, MIR5739, PLSCR3, ESPN,
ENSG00000243085, ZFAS1, RTKN2, ARMC2, HYLS1, AC068389.2, ENSG00000261804, MRPL12, POPDC1, PLXNA3, DPF3, AL023881.1, KLF17, TMEM225B, SLCO4C1, CDC37L1-DT, ENSG00000224751, CBY1, ANK1, RCC2, ZFYVE28, LINC01757, LARGE2, BORCS8, SLC25A39,
ATP13A2, IZUMO2, TP53I13, DUSP28, BTNL12P, AC091133.3, FAM227A, NUDT10, ARPC5L, MLLT6, KCNS1, AC006547.3, SPRY2, C2orf68, TTC31, SLC5A6, TLL2, MTHFS, MET, ENSG00000260342, AP1M1, ASAH1, RAB6C-AS1, ENSG00000245526, HDAC2,
RECQL5, ZAP70, TLE3, FBXO34, KLK11, LNC-LBCS, MCAM, NIM1K, COX10, ENSG00000234008, PTGES2, KDM2B, CYP19A1, ENSG00000228335, SEMA5B, DNM1, CCDC102B, TPCN2, MSLNL, PLEKHH3, PIGL, LIPE, GTF2I, EPHB2, NECTIN2,
HM13, PUDP, LRSAM1, HPCA, XPC, PLA2G4B, MIR6795, ZNF786, COQ10A, PKMYT1, MIR1915, GNAS, VAMP1, MAP3K4, PDLIM2, BCL2L2, HMG20B, CCDC183, ZNFX1, VIM, ZNF341, MRPL43, ALKAL1, LEF1-AS1, ENSG00000260742,
PKDCC, HSP90AA1, GLUD1, EFCAB10, AC068473.2, TGIF1, CDHR5, AC018926.2, AVPR1B-DT, MTMR9, DPEP1, NSMF, NME1, SLC19A1, MCMBP, SACK1G, MIR623, SH2B2, AC087855.1, WDR81, SETD9, GRK6, ADAMTSL2, HSPG2, WDR86-AS1,
CELF1, AC100788.1, SORBS3, TENT5C-DT, RELL2, CRACR2A, TIMM29, PEX2, OSBPL5, SPIRE2, SLC4A8, PRDM16, CCN5, GOLGA3, PDE9A, LINC02804, PRSS29P, FBXO28, PARL, ZNF692, SLC25A37, FAM238A, GNAI2, DDX59, AL139130.1,
ENSG00000236355, AC145207.1, SCAP, BOD1, ENSG00000253618, ATG10, CLPSL1, EP300, GPR26, KCNJ10, SLC39A10, POR, ACTR3, WDR93, RC3H2, ENSG00000225530, APLP1, KCNAB2, CLDN14, LINC01376, WDR59, PLIN3, AL117335.1, GSN, ENSG00000270808,
TSPAN32, CCDC144CP, MRPL28, DNAJC10, ENSG00000273432, ENSG00000250574, MIR3196, SHFL, MIR8089, TTYH3, FZR1, HDHD5-AS1, KCNJ11, ANPEP, L3MBTL1, RBM43, FAM9C, NFATC1, GUK1, ENSG00000255585, PCOLCE-AS1, ENSG00000197912, CFAP263, RPLP2, SLC16A3,
ANKRD36B, LHPP, AC079414.1, CCK, ENSG00000233695, RN7SL838P, UGDH, LRP1, ENSG00000277602, JHY, PDPK1, ENSG00000213184, TTC24, LOC124900223, EBF4, DIS3L2, DLG1-AS1, SLC9A3-OT1, MAEL, VINAC1P, TRAF3, AL162274.2, NKX6-3, TAF5L, AC007448.3,
AP001893.3, MYO18A, NLRC3, CTBP1-DT, PLEKHG3, KIF26A, DUSP22, CD5, AP001107.6, IMPG1, LFNG, FADS6, AL513320.1, GOSR2, RRAS, MIR4314, CROCC, HNRNPA2B1, CCDC144A, MYO1C, AC147067.1, ASPHD1, POLI, SLC60A2-DT, MTA1,
ZNF331, SCAF8, RITA1, ENSG00000236153, TNKS2-DT, PAMR1, CEP295, XKR5, MXI1, MRGBP, ENSG00000236021, CIAO3, WDR53, ENSG00000250244, SNX19, RBMS3, GALNT10, ZDHHC1, RHBDD3, CRYBB2P1, AL355472.2, CACTIN-AS1, DNAJB2, ADPGK, PLCD3,
ARHGAP4, LOC105369167, ICE2, CA3, FAM53A, CCT5, USP40, Y_RNA, SNHG11, KLHDC8A, CLIC6, HOXB7, ZNF692-DT, ELP5, KIF17, LLGL2, CHRNB1, AC011676.4, C12orf42, ESRP2, RN7SKP238, CKS2, MTA2, CACNA1A, SNRPA1,
LOC105377205, DTX3L, AP001267.2, ATPSCKMT, RAB11FIP3, HLA-DRA, THAP7-AS1, ZNF148, HOXA10, FOXL1, LHFPL2, ATP2A1-AS1, SAR1B, CIZ1, ENSG00000259171, ENSG00000259863, TMEM52, TCEA2, ZC2HC1C, LOC101927793, ST6GALNAC4, PITPNC1, BCAR3, RPS15P8, SIGMAR1,
GLS2, MRM3, AC096677.2, BRME1, TELO2, RBM12B-DT, ADCY3, AGA, RBM20, CDK11A, TGFB1, ASS1, ARFGAP2, PUM2, POU4F3, ENSG00000260308, PTPN6, PAQR4, GNA11, PCBP3, AC093620.1, IRAK1, EEF1D, DNAH8, ICAM3,
PPM1M, AC020659.2, PCYOX1L, H3P20, ENAH, CAND1, C17orf107, SLC16A13, ST8SIA1, CERCAM, CERKL, ADAMTS1, ENSG00000232894, ZFYVE26, KCNQ1DN, DENND4B, LOC389602, TNNI2, TEX14BP, WDR4P1, ENSG00000259251, CAMK1, ECE1, THBS3, AC015712.1,
PLK2, UVRAG, CHST12, GALT, MAST3, RORA, ARAP1, AP001458.1, CYB5R5, MYOM2, GRINA, MEI1, ENSG00000253570, TTC36-AS1, COPG2, ELOVL1, RTKN, PAX8-AS1, APRT, LIPG, MIR4521, ENGASE, CYB561, TIGD7, SAMTOR,
PLTP, RNF40, PPP1R16A, ENSG00000198948, MIR1193, EIF4EBP2, PNPLA6, GATA3, FAM25BP, ENSG00000267121, PCYT2, ASPG, AC005845.1, LOC105376060, LOC400622, FGL1, TUBGCP2, TUBB4A, ENSG00000240790, OPCML, LINC01531, SZRD1, ZBTB20-AS1, RBKS, HAUS4,
CCDC102A, PRR5L, SULT4A1, HYDIN, AHI1-DT, AC010973.2, EPHB6, NOM1, Z95331.1, ANXA8L1, COPS5, TMEM203, MKNK2, DECR1, MSL1, AQP1, LAT, FBXL16, ENSG00000250986, MROH6, TNFRSF6B, ENSG00000255210, CYTH3, CAPRIN1, RASGRP2,
ENSG00000277830, EIF2D, ADGB-DT, NPAP1, SCN4A, AC254629.1, ENSG00000256963, AKR1D1, ENSG00000224493, SULF2, AFAP1-AS1, PTMA, LINC01837, CLPTM1, LINC00301, CYC1, RNU6-612P, SYCE1, ENSG00000218676, CPT1C, IL18BP, CHCHD10, SLC37A1, AGBL5-AS1, TAGLN2,
WWTR1-AS1, TNPO2, ENSG00000260992, NARS2, GPR155, TSSK3, P3R3URF-PIK3R3, LOC100421165, C17orf67, NOS3, TCP11L1, SOCS1, MAP4K2, ZNF469, MAB21L4, AZIN2, VANGL2, TAF1C, IZUMO4, MICALL2, KIF3A, RRAS2, GOLGA2, ENSG00000257303, ENSG00000232875,
ZNF496, PEDS1, ANKRD63, SUGP1, FAM221A, EDC4, YBX2, ENSG00000259784, CUL4A, ENSG00000267676, UNC45A, TMEM220, AC007221.1, ANAPC15P2, OCRL, PCNX3, FAM53B, MED4, MIR433, MRPS23, TULP1, CTSD, HERC1, NME1-NME2, RREB1,
ZNF516-AS1, MTF1, ACOT7, BABAM2, SLC34A3, MIR760, ENSG00000234311, FARP1, LINC03126, SPPL2B, PRKCSH, PAIP2, TUBB4B, CYGB, ENSG00000279283, ACADSB, AC026471.5, DOCK6, TECPR2, COQ8B, DIDO1, UBXN2A, KCND3, AC108448.1, MFN2,
ENSG00000260836, LINC01925, TMEM86B, STX4, GAK, ENSG00000248767, TMEM184A, RAB2A, AC005256.1, ENSG00000246877, FAM20A, DELE1, TPD52, NEK10, RBPMS, TRRAP, ENSG00000273948, CKMT2, ESAM-AS1, AC092354.2, NOP53, C6orf136, IRX3, GABBR2, ARPC1A,
TRMT2A, RHOF, ENSG00000261071, MIR595, RAB37, RAD54B, SLC26A6, MED28, NAA20, MIR425, PODXL, MYO1G, PCGF2, MIR3189, RORA-AS1, RPL23AP79, ANKRD34B, ENSG00000282199, TNNC1, TNPO1, RNU7-160P, MRPL15, DRAM1, RNU6-1332P, RNF32-DT,
ENSG00000198788, LOC101927495, DDX41, ABCA7, ENSG00000201827, AC087627.1, NAV2, ENSG00000224337, PEMT, NKAIN4, MAG, ALDH6A1, HDAC7, ENSG00000226859, ENSG00000231793, PPDPF, RPL36AP48, NAP1L1, HS3ST5, MIR3944, LINC00229, WT1, CNOT12, GOPC, TSC2,
PDE4C, GEN1, STARD7, UICLM, NDRG2, SELENOK, DTNA, AC026740.1, ENSG00000228624, ABAT, BTRC, PHF2, EHMT1, LPCAT1, SCARF1, ZNF800, AP2A2, MAP3K11, ADHFE1, NRN1, PTGES2-DT, DTYMK, AC131274.1, LAMA2, LOC105376805,
LTO1, MICOS10-DT, CYB5R1, MTLN, ATP5F1D, ZNF114, CCDC159, ENSG00000251396, SKA3, KIF1A, TMC6, PTK2B, EEF1A1, TBC1D10C, ENSG00000253893, HMGB3P22, ENSG00000235790, LINC01815, HNRNPH1, XNDC1N, ZNF337-AS1, SART1, RRP15, LRP8, DDN,
WDFY3-AS2, GADD45G, ENSG00000262660, PPT1, EMILIN1, QRFP, PPP1R7, PARP10, NINJ2, PCID2, RARA-AS1, ENSG00000255734, SINHCAF, ENTPD8, C19orf73, MARK4, ADCY5, CAMKV, LOC442497, ROMO1, DCAF5, TMOD4, ENSG00000225138, TNFRSF18, ENSG00000259641,
CDK13, WNK2, ZNF264, ARL6IP1, SLC45A4, FAM222B, SLC1A2-AS2, ENSG00000234789, CRTC3-AS1, ECI1, GEMIN7, ADAM29, ENSG00000224944, GZF1, MIR4673, TAS1R1, ENSG00000253606, LINC01148, ENSG00000249738, PIK3R5, REX1BD, CLDN6, LINC02010, PDXP-DT, TNFRSF4,
ENSG00000255900, AL645608.1, METTL4, BDH1, MARCKSL1, NECTIN3, ENSG00000256500, ERI2, AL513218.1, ST14, AL133481.1, AC108134.3, MIR662, ABCA5, HOOK2, TFAP2A, LOC101928782, AC008734.2, ABCG4, CYP4V2, SFT2D1, FOXL2, ENTPD6, ENSG00000266718, EXTL3-AS1,
ELOA, LINC00933, FRMD8, FPGS, MMP15, TMEM67, EMX2OS, PRR5, SSH3, ENSG00000227018, AC003965.2, PHGDH, TMEM255B, AL356309.2, AC039056.2, BCL11A, ENSG00000255050, SEC14L5, KLHL29, MLST8, UQCRH, ARHGAP22, PLCB3, AAGAB, AVL9,
AP000721.2, IGF2BP3, GOLGA7B, ASZ1, TMEM45A, AC090696.1, POPDC1-AS1, TLX1, AMPD2, TNFAIP1, ARHGEF3, ADCK2, KCNQ2, NIFKP2, APP-DT, TIMP2, CLIP2, DUS3L, SLC52A1, KRT8, MIR3140, SMC3, MRPL21, HAVCR2, EXOC7,
KRCC1, ENSG00000279136, TRIM24, ENSG00000230091, WDR86, CNPY2, PILRA, GATA4, LIMD1, AL137220.1, MRPL35P4, RILPL1, ENSG00000266036, ZSWIM7, FGFR3, ENSG00000255085, SBNO2, CEP131, LBHD1, AC132872.3, LSM7, DCAF4, ENSG00000279509, NPY1R, VSTM5,
ALKBH7, ENSG00000228218, LENG1, TMEM175, DNAJA3, SNX3, ITGB2, ZBTB8B, ENSG00000269516, DACT1, RANBP1, GLRX5, BRSK2, NAT16, ZNF584, RNU6-352P, AC007686.3, NDUFS3, STAG1, ENSG00000231302, AC021739.2, AP2B1, GALP, TMEM235, PPM1A,
THOP1, TBL1XR1, PRMT7, PRKCZ-AS1, AC022400.2, THAP3P1, SLC6A17-AS1, IGLV9-49, ENSG00000266117, EVX1-AS, CHID1, CD7, NEFHP2, SGSM2, TINAGL1, RGS11, ENSG00000267280, AC015726.2, ENSG00000261226, MMP17, MPO, CAPN15, ENSG00000260874, FAT4, C1QTNF8,
RUSC1-AS1, SLCO4A1, ENSG00000278404, HSPA2-AS1, NINJ2-AS1, PBX3, ENSG00000260519, FERMT3, EXOC3, DIPK1B, CTDNEP1, CENPO, SCD5, PRRC1, SIPA1, LINC02280, ATRAID, RELB, SMARCA2, MOGAT1, ENSG00000270024, HACD2, DNPH1, CXCL1, PTGES3P5,
CPN1, HEBP2, MBOAT7, DIS3L2P1, CHD6, PRKCH, CDK8, CSKMT, HMGCR, FAM86B2, OPA1, KLF2P2, LINC01833, FAM131C2P, PNRC2, CLEC1A, MIR139, SETD6, FAM240C, CLCN7, TRIT1, MPND, LYPD3, ENSG00000275948, ARRDC1,
MRPL9, FLJ38576, PPIL2, PNMA8A, CNIH3, AC005288.1, ARHGEF1, GSDMD, UBE2E3, AL391262.1, AL645924.1, LINC02722, RPP38, AC132217.1, ZNF316, STPG3, TCF21, TRIM56, ZDHHC11, RBP4, LIG1, ETV2, MAP2K3, ENSG00000251535, DAZL,
VGLL4, CYS1, GTF3C5, LINC01686, SLC23A1, TTC7B, GLUL, RPL19P3, GAS2, WNT10B, RN7SL471P, GCN1, ENSG00000266302, PHF23, LINC01231, GUSB, ZFAND2A, SUN2, ETF1, FMNL1-AS1, SATB2-AS1, TECPR1, CENPN, ENSG00000233529, GJD4-AS1,
ATAD3C, ENSG00000249773, IGFBP7-AS1, ENSG00000279610, TOP1MT, ENSG00000217801, KRT18P18, LINC00554, AL031714.1, ETFB, CACNB3, LINC02078, GET4, FUT8, CPNE2, SLC22A12, CYB5A, LMNB2, IGHVII-44-2, C1QTNF1-AS1, EMILIN2, CR1, STX16, POLD1, ZFP36L1,
THBS3-AS1, TNRC6C-AS1, MTDHP1, CFAP46, ENSG00000188365, GRB2, TMOD3, AP3B1, RNPEP, ENSG00000184012, ENSG00000266306, TNIP3, NEURL2, MEGF10, NPHS1, ENSG00000279491, MYBBP1A, NSD1, PDGFA-DT, PIGQ, ANAPC11, AC016027.1, STPG4, LINC00336, SNORD1C,
LOC124900399, PLEKHM1, LBH, MYO15B, KCNK4-CATSPERZ, BNC2, ENSG00000259066, ENSG00000278572, TRIM61, DNAI7, LAP3, RNF183, TEX261, IGHMBP2, CACNA1H, SLC13A5, LUZP2, GMFB, ARL16, RCC1L, LINC02746, DRG1, WDR5, AC074212.1, MAN1C1,
ENSG00000238251, ANKRD13D, PIGN, SACK1H, LMTK2, TMEM116, GCA, ARHGAP45, SEZ6L2, KCNAB1, ROPN1L, ZNF433-AS1, CSNK1G2, ARHGAP1, DNAH1, PIP5K1C, ENSG00000271606, SLC12A7, GLRA3, REEP5, HDAC6, ENSG00000266079, PHYH, PWWP3A, ATN1,
PKD1, PRR15, ACTR8, YES1, CBX7, RAB11FIP2, LPAR1, ALDH4A1, ENSG00000282940, HOTAIR, CARS2, TMEM223, TBX21, ENSG00000256627, EIF4EBP3, ENSG00000280130, TYSND1, GNAO1, DCLRE1C, SPNS2, ENSG00000276494, LZTS2, BIRC7, ECEL1, ENSG00000267418,
ARHGEF15, GMIP, FOXG1, SMIM5, DDX42, LINC01194, ERFE, FOXN1, ALDH3A2, VAT1, SAFB, PGM5P3-AS1, GTF3A, SENP8, ONECUT1, AC131274.4, LINC01743, ATP13A4, F12, RPL27P5, H1-8, MEPCE, PXN, AL359182.1, GRAMD1B,
PHACTR1, MDM2, HOXA9, VPS9D1-AS1, ZNF25-DT, BCL2L11, ACAT1, AC068700.1, FOXN3-AS1, WDR38, SLX9, GRB10, C16orf89, SMIM10, SEC61G-DT, ACAP2, ZIK1, GNAT2, MPDZ, DOLK, POLN, AP003555.2, LINC00926, OCEL1, ZNF276,
TNFRSF11B, YRDC, AGBL3, ZNF343, MCF2L2, RBM11, SP9, ALDH5A1, ENSG00000261197, PDZD8, ADPRM, BFSP1, CUEDC1, SLC12A8, TM2D1, MPDU1-AS1, ENSG00000268729, ANKZF1, FGF11, LOC100132172, KANK2, DLX4, TMEM70, SNORA52, ZNHIT1,
PPFIA4, TRAM1L1, MAP4K1, DIP2A, FZD4-DT, ZSWIM9, COL20A1, AC010531.7, ENSG00000250910, MIR4690, STXBP1, ENSG00000215878, MOV10L1, ABCA3, AL390856.1, SNRPA1-DT, DOK5, AC145207.7, HECTD4, CSF3R, PHLDA2, MICB, LARP6, GPR108, ADGRA2,
CDX1, TAF1D, ENSG00000270788, MAPRE2, WDR35, ENSG00000229862, SH3BP2, RNF121, ZNF501, RNU6-781P, DUX4L26, RHBDD1, ENSG00000278911, GRIFIN, PRKCB, DNAJC11, DGKE, ENSG00000272562, RGS12, AVP, RASA4, ARHGDIG, AC022167.2, ELK3, TLCD3B,
GOSR1, KCNN2, SNHG10, MAPK9-DT, RASSF10, SAPCD1, CSNK1D, MARK3, SAXO3, FBXO2, SH3TC1, PFKFB4, ATP13A1, UBTD1, KAT14, BZW1-AS1, NEUROG2, NID1, MGA, MTG2, CHROMR, CCDC40, C18orf54, MYO9A, RNA5SP359,
LOXL1-AS1, C4orf50, FMNL3, PNPLA7, DCAF8, XRCC3, NRBP1, MIR4665, ENSG00000271137, ENSG00000259717, SLC25A1P5, ENSG00000217612, RBMS3-AS3, TNRC6A, ZNF774, NLRC5, C10orf143, PPM1N, FOS, ITGA2B, UQCC5, LOC100294713, FSTL3, SP2, LOC100506271,
RPH3AL, PRKCZ, PRSS51, NAPB, NIBAN2, RNU6-850P, AL049840.4, SFTA2, TBC1D4, TSPAN9, C3, AC011825.2, E2F1, HSF1, CDC37L1, CNKSR1, ENSG00000264920, ACAP1, PIGG, RUSC2, CCDC74BP1, ADAM12, ENSG00000213453, GSTO2, TNNT3,
AC108134.2, MCRIP2, RAB35, ENSG00000243501, TRAPPC10, IL1R2, WDFY1, GPR176, SH2D6, AC087289.1, IL40, OSBPL1A, BHLHE22-AS1, SLC35F6, MROH1, LIMS2, GBX2, FANCG, RPS23, IRX4, FOXD3-AS1, CEACAM7, TSPAN4, MPDU1, ESAM,
CDPF1, ABHD15, COL4A1, AL008721.2, MISP, MAPK14, MAT2A, DDX54, MIR25, SACK1E, CNTN2, ADRA1A, GRTP1, ENSG00000263293, DOC2A, BZW1, TOB2, FASTK, CSNK1E, ZG16B, LOC100129616, CMTM4, ENSG00000226840, QTRT1, PRKAG2,
SNX8, GDPD1, ENSG00000254496, DLGAP2, SELENBP1, CNIH1, CCDC144NL, KCNIP4, ELOA2, MTDH, CPA1, JSRP1, CCNQ, WRAP73, CACNA1G, DMTN, ITPRID2, MGAT4C, LOC100133225, MOK, RCOR3, ABCC12, UBE2I, KANSL2, YIPF3,
KLHL17, MPZL1, SSNA1, TOB1-AS1, RN7SKP92, RNU6-529P, PRDM15, LOXL2, TRIM36, NDUFAF6, KCNK17, LOX, TDRP, ENSG00000254670, ENSG00000237099, GLYR1, HGFAC, SGPL1, ENSG00000240063, PCDHGC4, ENSG00000248015, PIK3R5-DT, UPK2, GPSM1, AGAP3,
COL11A1, PHF19, BIN1, JMJD1C-AS1, PLPBP, SNRNP70, EEF2KMT, TTC7A, FAM131A, MIR210, GATM, ENSG00000276670, NFIC, DPCD, ENSG00000250644, CCDC9, HOGA1, NRIP3-DT, IFI6, TREML4, AL139246.5, ENSG00000272104, ANTKMT, RNASE4, DOK1,
ENSG00000282995, FREY1, TTLL3, RAN, LINGO1, IMP3, MEST, SBDS, IFITM5, SNORA57, OTUB1, LINC01770, IKZF1, FAM178B, ATP11A, TBC1D13, PTP4A3, PPP1R9B, ENSG00000228252, CTBP1, MAPK9, FP565171.1, ENSG00000257359, NFE2L2, VWA5B2,
RHOBTB1, ENSG00000204685, ABHD17B, AC103843.1, ACO2, MAGI1, APMAP, RAB27A, COL5A1, PRKCQ, Metazoa_SRP, DLL4, ZBTB21, CMTM5, COP1, SUPT20H, WDR35-DT, RFNG, DACT3-AS1, ADGRG1, NIPSNAP2, RGL1, APTX, ENSG00000279605, C2CD2L,
CCDC122, GTPBP3, MTHFD2L, SELENOW, TLCD2, NUCLEOLIN, CCNE2, ADAMTS3, TET3, BBLN, MYCBP, AC007375.3, IGFBP6, BRD9, SMARCD3, ENSG00000251333, PHACTR3, MBNL1, SPHK1, MIR4686, ENSG00000273151, LHB, ENSG00000260658, LMTK3, ENSG00000235010,
DALRD3, CAPN1, ENSG00000267472, RPSAP31, THAP7, PLA2G7, FBXO43, PDE2A, CCDC57, ENSG00000272679, TSR1, NDUFA11, DYRK3-AS1, ABHD6, MAPK13, FITM2, ZNF687-AS1, SRD5A3, PAG1, IFNA6, ENSG00000270136, SP6, MYRIP, WDFY2, ENSG00000260475,
CEP120, MICOS10, ENSG00000230555, AC104129.1, COA8, FBXL6, PRSS8, ASCL5, CEP250, AC097381.3, LOC124900188, MED28-DT, PRKAB1-AS1, ENSG00000241622, CCDC187, NPY, KBTBD4, STAT5B, LGALS8, FTSJ3, ENSG00000224441, RIMKLA, RBSN, LOC100533729, CDH3,
ENSG00000265008, ENSG00000275400, LOC442427, PAX2, ATF5, NDUFS2, NPDC1, CENPX, RBFADN, AC019257.2, TIMM44, BOLL, CIDEA, NGEF, CHD3, KDM6B, SNORD83A, RANBP17, XKR4, AURKB, RGS19, AC091564.2, MBP, AF067845.1, WDR82,
NKX2-8, SHOX2, SEMA4A, CHP1, DNAJB3, SRC, DCTN1, ASPDH, RGMB, LINC02870, MEGF6, GGT1, ENSG00000262959, CNTNAP5, MRPL57P8, ENSG00000259421, CDCA5, BCR, TMEM129, GCC2, ENSG00000213073, ADAMTSL5, EWSR1, MCUB, ENSG00000179141,
ENSG00000274310, ENSG00000233457, DNASE1L2, RNF123, WASHC5, MCM7, AC079336.1, VPS18, CNDP1, GNAI3, WDR24, ENOX1, ENSG00000204429, PI4KA, AC087752.3, ENSG00000270929, ERICH1, JAG1, AC092354.1, TMEM97, PRKCQ-AS1, ARHGAP8, TSHZ1, PRAP1, CAMK2A,
FAR2P4, ACTB, DPYSL4, GFI1B, EGFL7, PEX16, RNA5SP107, PCYT1A, MIR6815, EHD1, BAIAP2, ENSG00000267348, PDXK, RSU1, RASGEF1B, PJVK, CEROX1, AMOTL1, RIPK1, LOC100419704, ATXN10, TPST2, LCN12, ENSG00000237276, ENSG00000248235,
NAA30, ENSG00000226425, MIR365BHG, TMEM220-AS1, PRF1, MYL5, TNS2, ZFR, PGM1, GALNT9, SKI, BAIAP3, AMDHD2, NDRG1, PGDP1, ACSF3, ISLR2, RPAP2, ADCY7, MIR3186, FYTTD1, ENSG00000279172, SMTN, STARD8, RBM22,
MIR34AHG, DUS1L, UQCC3, REPS1, DENND2A, FJX1, BRAT1, HR, MIR200A, ENSG00000187589, BRD1, PLEKHG5, MRPS11, ATP5ME, HMCN2, AATBC, NAA80, ENSG00000280222, EMC9, CYB561D2, AP001363.2, TMEM132A, AL645608.4, ENSG00000231304, RRAGC-DT,
SEMA4D, SSBL5P, CRACR2B, STK4, GABBR1, EEF1A1P23, PPP1R1B, SAFB2, GRM7-AS3, AC145207.2, CDC42BPB, NDUFA12, TBCD, CTSA, ENSG00000268149, GSTM4, MAP7D1, SLC15A4, ENSG00000257503, MTMR2, CTCFL, PTPN9, ENSG00000279649, FBXW7, PCDHGA7,
DOCK5, SLC52A2, ENSG00000254871, ATP1A1, AC048341.2, ZNF398, ABHD17A, SGMS1, TTYH1, NT5DC2, ENSG00000239523, FEV, DLX1, ITGB1, LOC105374796, RAPSN, ENSG00000266256, AC245884.1, FAM47E, PDLIM7, ADARB2, ENSG00000253288, ITGAL, VOPP1, PIEZO1,
ZNF687, AF131216.4, ENSG00000227015, LINC01947, H3-3A, C8orf58, NPLOC4, LETM1, ENSG00000176007, ENSG00000214820, AACS, LGR6, ARHGAP21, RPL10, ENSG00000250654, TMPRSS4, HCG18, LOC124907890, ZNF610, ARHGAP9, ANKRD2, ENSG00000248121, AC016737.2, CXXC5, GTF2IP12,
GAA, AL138885.2, SLC5A1, GRM2, RHOBTB2-AS1, BBIP1, ENSG00000260274, NIPAL1, ABCF2, TBXA2R, ENSG00000243939, SAMD4A, MIR6859-4, EPN1, CRHR2, LNPK, IGHD6-6, DNHD1, CYB5D1, SCARB2, AIRE, ATP6V0D1, FAM193A, TM2D3, KCP,
TP53BP2, WDR27, ENSG00000227205, TFR2, MPHOSPH10P1, MYH7B, N4BP2, LTBP4, SELENOO, AKAP8L, ENSG00000261886, HCG9, SLC33A2, CYP26B1, AC003688.2, P3R3URF, FAM47E-STBD1, CASC2, ZNF689, ADGRF1, SLC22A20P, ENSG00000267227, ZNF721, GRN, NHLRC1,
DOCK9, DNAH11, GNPDA2, PTCD1, CABP1-DT, ISLR2-AS1, DNASE1, C16orf95, AC127029.2, MST1R, ENSG00000151327, ADD2, RRP1, AC106886.3, MICAL1, NDUFAF4, PLOD3, NELFA, MIR4674, UTS2R, SLITRK5, MRPS34, ENSG00000264350, FAM99B, MIR4725,
OAZ3, MAP2K4, SGO1, FBRSL1, AC007663.3, YWHAZ, WDR90, UPF1, SHPK, PKM, ENSG00000265690, NKX6-2, HMX3, KBTBD8, FOSL1, PAEPP1, ENSG00000261863, ENSG00000257403, ZSWIM6, FOXR1, ENSG00000215156, TBC1D8, TMEM161A, ZBED3-AS1, L1CAM
